Organism: Homo sapiens
Source: ChEA3 tissue library, circulatory
Content: genes co-expressed with the factor in samples of this tissue

Co-expressed genes (300):
QKI, SEMA6A, PPM1L, RGSL1, KALRN, MPPED2, CD180, ZNF445, NHLRC2, HIPK3, WNK1, ZNF529, MYOM3, CCDC83, GARNL3, CYB5R5, MTRFR, AAK1, ANKLE1, POU2F1, TAC4, ST8SIA5, STRN, ZNF8, DPY19L2P2,
ABI2, TTN, C4BPB, ARID1B, ZNF91, AC008072.1, TRMT9B, MUC20, CTD-2554C21.2, GAB1, FGF13, ZNF708, STARD9, CCDC125, ZNF154, ZNF431, OPHN1, ACSBG1, PDE7A, PCDHA4, APOL4, CTD-2311M21.2, LCLAT1, RAB21, USP49,
NXNL2, SOX6, HMBOX1, PHIP, EPM2AIP1, VNN3P, STK33, RP11-455G16.1, ZNF506, SPATA6L, FAM241A, UBN2, BAZ2B, RNF115, NEBL, ZBTB44, KCNV1, RP5-1063M23.3, LHFPL5, ESRRG, SLMAP, OLA1P3, ACOT11, SCAF11, ZDHHC15,
EPPIN, LRRTM2, ASB4, RP11-453N18.1, ZNF782, CCDC30, KCNJ5, ZNF480, LINC02898, C8orf34, ATP10B, GALR1, DYNAP, NFAT5, PPP1R12B, MYORG, ATP1A2, DLG2, MCF2L, AGO3, USF3, TRAPPC3L, UNC80, ACSM2A, CDKL5,
TLCD4, MSI2, CFLAR, CORIN, LPP, IGFL4, EYS, PRSS48, RP3-449O17.1, TAS2R30, LRCH3, CERS6, RGS6, NPAP1, ZNF347, RGMA, CNKSR3, ZNF791, ZNF37A, POU5F2, GLB1L3, MBD5, NOPCHAP1, TPH2, AKR1B15,
ZNF141, EFCAB13, NR2C2, RPS4XP5, RP11-226E21.4, SMG1, RPAP2, SHPRH, L3MBTL4, N4BP2L2, KATNAL2, AL023806.1, BCO2, EPB41L4A, NFIA, TMC2, TRDN, FAM47E, CFL1P1, EFCAB5, INO80D, SOX5, KLHL24, TTC7B, DYRK1A,
CLN5, DPY19L2P1, ANO5, RP11-386I23.1, CSPG4P12, SERPINA10, RP11-308D16.2, KLF8, PLEKHA1, KLRD1, RPS6KA5, FOXN3, ZNF254, IFNW1, ZNF587, AC024560.3, FPGT-TNNI3K, UTS2B, ZNF280D, NUDT16L2P, DPY19L2, CYP46A1, ASPA, CCDC122, SSBP2,
ZNF814, ZBTB20, IYD, SORCS1, SZT2, ADCY2, ZNF670-ZNF695, BLOC1S6, RBFOX1, PLCXD3, CNTNAP2, RP11-646I6.3, DGKH, ZC3H11D, ABCC9, MEF2A, BMS1P1, KRABD5, AP002962.1, NIPBL, RHEBP3, ZNF546, RAD51D, TAS2R64P, ZNF562,
ELF2, PLN, MGAT4C, CASQ2, SYNE2, MBTD1, PRKAA2, RP11-307A17.2, DELEC1, SRL, RBPMS2, HTN1, GRIA1, TTC34, CARINH, FAM135A, TNRC6B, SPDYE16, ARHGAP26, ARHGAP5, LRRC37BP1, LECT2, HAPSTR1, PPP1R9A, TIGD1,
PLCL2, RP11-9J18.1, CCDC160, FAM221A, RYR2, ATAD2B, CHRNA2, HELB, BPTF, LRIG2, KANSL1L, PDE6A, MAK, CACNA1C, WTIP, EIF4E3, SMPX, CYP4F11, MYOT, PIAS1, XRCC2, PDE4DIP, MB, C4orf36, TUT4,
POC1B, RNPC3, GADL1, CECR7, LDB3, ATOSA, MED28, RP11-484L7.2, SCART1, PATL2, PPARGC1B, WDPCP, ERVW-1, MIPOL1, ARID2, KPNA5, ATF7IP, RRAGD, ZNF493, KBTBD12, DIP2C-AS1, KMT2C, CCSER1, B4GALNT2, ZNRF2,
KRT8P24, ACTC1, CTCFL, OMG, CFAP69, RCOR3, SULT1C5P, COBL, GOLGA2P11, ADAM32, CCDC169, ZBTB37, PDLIM5, ARL17A, ZNF471, CAPS2, DDHD1, FBXO24, MAOB, DMD, PHC3, IGSF9B, FILIP1, DAPK2, STYXL2

Transcription factor: PROX1 (prospero homeobox 1)
